Organism: Homo sapiens
Source: Harmonizome dataset GO Molecular Function Annotations 2023
Set type: molecular function
Association: gene-molecular function associations from curated gene annotations
Measurement: association by literature curation

Genes (36):
- UBE2QL1 (ubiquitin conjugating enzyme E2 QL1)
- UBE2E2 (ubiquitin conjugating enzyme E2 E2)
- UBE2NL (ubiquitin conjugating enzyme E2 N like (gene/pseudogene))
- UBE2D1 (ubiquitin conjugating enzyme E2 D1)
- UFC1 (ubiquitin-fold modifier conjugating enzyme 1)
- UBE2T (ubiquitin conjugating enzyme E2 T)
- UBE2I (ubiquitin conjugating enzyme E2 I)
- UBE2R2 (ubiquitin conjugating enzyme E2 R2)
- UBE2C (ubiquitin conjugating enzyme E2 C)
- UBE2L3 (ubiquitin conjugating enzyme E2 L3)
- UBE2S (ubiquitin conjugating enzyme E2 S)
- CDC34 (cell division cycle 34, ubiquitin conjugating enzyme)
- UBE2A (ubiquitin conjugating enzyme E2 A)
- UBE2L6 (ubiquitin conjugating enzyme E2 L6)
- UBE2G1 (ubiquitin conjugating enzyme E2 G1)
- UBE2D3 (ubiquitin conjugating enzyme E2 D3)
- UBE2Q1 (ubiquitin conjugating enzyme E2 Q1)
- UBE2H (ubiquitin conjugating enzyme E2 H)
- UBE2Z (ubiquitin conjugating enzyme E2 Z)
- UBE2E1 (ubiquitin conjugating enzyme E2 E1)
- UBE2W (ubiquitin conjugating enzyme E2 W)
- UBE2D2 (ubiquitin conjugating enzyme E2 D2)
- UBE2G2 (ubiquitin conjugating enzyme E2 G2)
- UBE2L5 (ubiquitin conjugating enzyme E2 L5)
- UBE2B (ubiquitin conjugating enzyme E2 B)
- UBE2E3 (ubiquitin conjugating enzyme E2 E3)
- UBE2K (ubiquitin conjugating enzyme E2 K)
- UBE2D4 (ubiquitin conjugating enzyme E2 D4)
- BIRC6 (baculoviral IAP repeat containing 6)
- UBE2J1 (ubiquitin conjugating enzyme E2 J1)
- UBE2O (ubiquitin conjugating enzyme E2 O)
- UBE2F (ubiquitin conjugating enzyme E2 F (putative))
- UBE2N (ubiquitin conjugating enzyme E2 N)
- TAF1 (TATA-box binding protein associated factor 1)
- UBE2J2 (ubiquitin conjugating enzyme E2 J2)
- UBE2Q2 (ubiquitin conjugating enzyme E2 Q2)

Gene list: ubiquitin-like protein conjugating enzyme activity
Link: http://amigo.geneontology.org/amigo/term/GO:0061650
